Organism: Homo sapiens
Source: Enrichr library CellMarker 2024
Set type: marker genes of a cell type
Resource: http://bio-bigdata.hrbmu.edu.cn/CellMarker/

Genes (11):
LGR5 CD34 CD44 THY1 NECTIN2 ICAM1 NT5E CDH2 CD47 VCAM1 MCAM

Gene list: Endothelial Cell Cornea Human
